Organism: Homo sapiens
Source: Harmonizome dataset DisGeNET Gene-Disease Associations
Set type: disease
Association: gene-disease associations curated from genetic association studies
Measurement: genetic association by data aggregation from genome-wide association and other genetic association studies

Genes (49):
AGRP AMH ARID1A ARTN BRD2 CXCL8 CYP19A1 CYP2B6 DNMT3L EDN1 F2RL1 FGF10 FGFR2 FST HMOX1 ID2 IL10 IL1B IL2 IL4 IL6 LEPR MMP2 MMP9 MT-CO2
MUC16 NGF NR5A1 NT5E PAEP PECAM1 PHB1 PLA2G2A PPIA PRELP PTEN PTGS2 PTP4A3 RNMT SLPI SMOC2 SRA1 SYP TGFB1 THY1 TIMP1 TNF TSLP ZNF366

Gene set: Chocolate Cyst Of Ovary
Link: https://www.disgenet.org/browser/0/1/0/C1536148
